Gene list: il13ra1
Organism: Homo sapiens
Source: Harmonizome dataset GeneRIF Biological Term Annotations
Set type: biological term
Association: gene-biological term associations from literature-supported statements describing functions of genes
Measurement: association by literature curation
interleukin 13 receptor, alpha 1. The protein encoded by this gene is a subunit of the interleukin 13 receptor. This subunit forms a receptor complex with IL4 receptor alpha, a subunit shared by IL13 and IL4 receptors. This subunit serves as a primary IL13-binding subunit of the IL13 receptor, and may also be a component of IL4 receptors. This protein has been shown to bind tyrosine kinase TYK2, and thus may mediate the signaling processes that lead to the activation of JAK1, STAT3 and STAT6 induced by IL13 and IL4. [provided by RefSeq, Jul 2008] (NCBI Entrez Gene Database, 3597)

Genes (3):
- IL13RA2 (interleukin 13 receptor subunit alpha 2)
- IL13RA1 (interleukin 13 receptor subunit alpha 1)
- MIR143 (microRNA 143)
